# GLI3 (GLI family zinc finger 3)

Organism: Homo sapiens
Source: ChEA3, ARCHS4 co-expression library
Content: the 300 genes whose expression follows the factor's most closely across public RNA-seq samples

Co-expressed genes (300):
CDON, FOXG1, BOC, SDK2, COL4A6, EFNB2, GLI2, CDH2, SOX1, IL17RD, COL4A5, LIX1, SALL2, CRB2, ZFHX4, SEPTIN11, CBX5, ZNF532, ZNF618, SOX3, FZD3, ADGRV1, EFNB1, CACHD1, OTX1,
EFS, ZNF608, MYH10, LHX2, FBXL7, MPDZ, FAT4, PRDM16, CNTFR, MID1, SALL1, SOX2, PTPRS, SOX21, DACH1, TENM4, VANGL2, PRTG, SMO, ADGRL2, FZD2, NFATC4, SHROOM3, IGF2BP1, TSPAN18,
ZIC2, SFRP1, CDH4, PLEKHG4B, RCOR2, TEAD2, PLCH1, CDO1, POU3F3, ZNF521, PAX6, SYNE2, MAGED1, ZNF423, TMEM47, FEZF2, TMSB15A, FZD8, TTYH1, CSRP2, FGFR1, NEO1, CHD7, TENM3, ZIC1,
LRRN1, EPHA7, IGF2BP2, SKIDA1, IGDCC3, MPPED2, CREB5, DMRT3, TPBG, AUTS2, GAS1, ID4, NLGN2, RPS15AP38, SOX9, DTX4, GREB1L, TSPAN11, SOX12, DOK5, MFAP2, DCHS1, MAGED4B, ZIC4, MOXD1,
JAM3, ZIC3, EPHA4, NR2F1, ADAMTS7, MAGED2, DLK1, HMGA2, YWHAE, MEGF10, RCN1, WASF3, CKB, SFRP2, ZIC5, NINL, SP8, GPC6, NES, ENAH, HMGCS1, FGFBP3, BCL9, HNRNPA1, MYEF2,
HS6ST2, PLEKHG1, MEX3A, FGFR2, TMEM98, GPC4, MACROH2A2, LRP6, ABI2, PHIP, MDK, DENND1A, MARCKS, NXN, DLG5, TCF7L1, ADGRA3, MARCKSL1, LLGL1, FIGN, SLC16A2, STOX2, HIP1, PLEKHA8, PTPN13,
NYNRIN, PTN, KIF15, COL26A1, JAM2, CBX2, SNCAIP, SMARCA4, SEPTIN2, SLC1A3, ZNF219, ISYNA1, SLC35F1, PIMREG, TUBB, PCDHGB4, PRRC2B, FBN3, CBX1, NASP, ITGB8, ILDR2, GDF11, CECR2, ALDH7A1,
CENPV, ZNF260, RSPO1, NFIA, CNTNAP2, SALL3, LRP2, HES5, FAM181A, ROBO1, LRIG1, DZIP1, GJC1, NOTCH3, POGZ, DPYSL5, DENND2B, NR2E1, SMARCC1, HCLS1, CNN3, SIX5, OAZ1, SEMA5B, AFDN,
ACTG1, NAV1, TOX3, ZNF462, DPYSL4, WLS, PLPP3, VAMP8, HES4, TEAD1, LCP1, LAPTM5, CENPF, CD53, GAREM2, PRR13, SCUBE1, LIPG, PTPRG, PCDH19, MAP1B, MN1, ANXA11, KIF1B, SEMA3A,
B2M, MMS22L, RGMA, PSAT1, RAI14, TRIM24, ZNF738, MIR1915HG, SCRN1, ACVR2B, EPHB2, RAC2, PTK2B, CCND2, TP53BP1, ARPC1B, COL11A1, ARHGAP21, POU3F2, TLE1, AASS, CYBA, TLE4, NUSAP1, PHGDH,
MAGI1, ARHGDIB, PARD3B, FEZF1, OBSL1, NSD2, PCGF2, BPTF, PTPN6, KDM5B, IGDCC4, NPAS3, PHF21B, CKAP5, DPYSL2, FABP7, RFX4, PTGFRN, QKI, NAP1L1, MDFI, RPL17P25, FGD1, PCDH18, PXDN,
TUBA1B, LRRC3B, GMFG, NDN, OSTF1, NHSL1, CCDC8, PREX2, KIRREL1, EML1, EXTL3, SPRY1, MAGED4, PALLD, TSPAN5, ARPC4, TSPAN6, PTPRZ1, HLA-E, DOCK2, BTBD17, APBB2, SOX5, POU2F1, WSCD1
